STON2 (Homo sapiens): relations recorded in MSigDB transcription factor motif sets

STON2 has its expression controlled by GATA1; GATA6; MAFG; MECOM; NF1; RELA.